Mrc2
Mus musculus, miEAA, miRTarBase mature

microRNAs (7):
mmu-miR-741-3p, mmu-miR-467f, mmu-miR-3062-5p, mmu-miR-6920-5p, mmu-miR-669c-3p, mmu-miR-466q, mmu-miR-466f-3p
